Kinase: MAP2K6 (mitogen-activated protein kinase kinase 6)
Organism: Homo sapiens
Source: KEA3, NetworKIN library
Content: substrates predicted by NetworKIN

Predicted substrates (85):
STK25, MAP3K6, GEMIN5, HSPB1, SH3KBP1, CAMK2B, MAPK8IP1, MAPK8IP3, MAPK10, BRAF, SPAG9, TAOK3, CTNNA1, DCTN1, JUN, PTK2B, OCIAD1, MAPK13, CDC42, SMAD2, ATF2, MAP3K1, TJP2, MAP3K20, MAPK11,
CREB1, XIAP, MAP2K3, CALD1, AXIN1, MAP3K7, STAT1, GLYR1, BNIP2, TAOK2, MAPK14, TGM6, GRM3, PLCB2, CTNNB1, STK24, JAK1, RACK1, TAOK1, MAP3K5, TAB2, TAB1, BRCA1, TAB3, TRAF6,
MEF2C, CDH2, SMAD4, MAPK9, MAP3K4, NPHS1, STK3, SLC20A1, MAP2K4, MAP2K6, CDH4, MYOD1, RELA, PTGS2, STAT4, MAPK8, CTNND1, ZHX2, TGFBR1, CCND1, MAPKAPK3, ATM, MAP3K10, MYOG, BECN1,
MAP2K7, RAC2, SLC2A1, MAP3K2, IL6ST, MAPK12, MYF6, JUP, MAPKAPK2, PPM1A
